Organism: Caenorhabditis elegans
Source: Gene Ontology annotations
Aspect: molecular function
Evidence codes: IBA biological aspect of ancestor; IEA electronic annotation

Genes annotated directly (1):
- dtmk-1: enables, IEA; IBA

GO term: dTMP kinase activity
Catalysis of the reaction: dTMP + ATP = dTDP + ADP.
Identifier: GO:0004798
Synonyms: thymidylate kinase activity
Parent terms: is a deoxynucleoside phosphate kinase activity, ATP as phosphate donor
